Organism: Homo sapiens
Source: Harmonizome dataset COSMIC Cell Line Gene Mutation Profiles
Set type: cell line
Association: gene-cell line associations by mutation of gene in cell line
Measurement: gene mutation by data aggregation

Genes (326):
ABCB5, ABCC9, ACTN2, ACY3, ADCY2, ADGRF3, ADRA2A, AFTPH, AIMP1, AKNAD1, ALMS1, ANKLE1, ANKRD18A, AP5Z1, APC, ARHGAP26, ARMC5, ARSJ, ASPM, ATP1A4, ATP2C2, ATXN3, ATXN7L2, B9D2, BAIAP2L2,
BANK1, BMP1, BRINP3, BSN, CABS1, CALB2, CALCR, CAPN13, CAPN3, CAPN9, CATSPER1, CCDC144A, CCDC144CP, CCDC30, CDKN2A, CEMIP, CFAP65, CFTR, CGN, CHD1, CKAP4, CLCA1, CLDN18, CLN3, CLOCK,
CNTNAP5, COL18A1, COL22A1, COL24A1, COPB1, COQ2, CPNE2, CPQ, CPSF1, CPZ, CRNKL1, CRP, CSMD3, CTRC, CXCL9, CYFIP1, DBNDD1, DCAF6, DCDC2C, DCSTAMP, DDX12P, DDX51, DDX59, DEFB105A, DENND5B,
DGKG, DLGAP2, DNA2, DNAAF5, DNAH1, DNAH10, DNAH3, DOCK4, DOK2, DRAM2, DSCAML1, DTX4, DUSP26, DUSP8, DYNC1H1, DYNC2H1, E2F8, EDIL3, EIF2B3, ENO4, ESR1, ETV2, EVX1, FABP9, FAM181A,
FAT4, FBXL20, FDFT1, FER1L6, FLG, FRAS1, FRG2C, GARIN4, GARS1, GCDH, GGCT, GOLGA8F, GPR156, GPR37L1, GPR39, GRID2, GRIN3A, GTF2I, HBG2, HCK, HIP1R, HLA-B, HLA-C, HMCN1, HSPH1,
HUS1B, IL1A, IL36R, IL38, IQCF5, IREB2, IRX1, JMJD1C, KCNH5, KCNJ15, KCNJ16, KCNJ3, KCNQ3, KIAA1671, KIF5C, KIR2DL1, KIR2DL3, KLHDC7B, KMT2C, KRAS, KRTAP4-7, KRTAP4-9, LEF1, LIPN, LRIG1,
LRP2, LRRC36, LRRC40, LRRIQ1, LRRTM1, MAB21L1, MAB21L2, MAG, MAGEE2, MAGI2, MAP1B, MAP2, MARCHF10, MCM5, MED12L, MEGF11, MEGF8, METAP1D, MKI67, MRPS35, MSH6, MTFR1L, MTRR, MTTP, MUC17,
MUC4, MUC7, MYH7, MYO15A, MYO18A, MYO9A, NAA15, NACAD, NAV2, NBEA, NCOA2, NCOR2, NEB, NFATC2IP, NFKBIA, NGLY1, NHLH2, NIPAL3, NIPBL, NLGN1, NOVA1, NPAS2, NPBWR1, NRP1, NTRK3,
OBSCN, OR2L1P, OR4M1, OR51G1, OR5L1, OR8K3, OSBP2, OSBPL3, OSBPL7, PACS1, PAPOLB, PAPPA2, PARP8, PBX1, PC, PCDH20, PCDHB2, PCNX1, PCSK1, PCSK2, PELI3, PES1, PEX2, PGGHG, PKD1,
PLEC, PLPPR4, PLXDC2, PPL, PPP4R1, PROM2, PRRC2B, PRRC2C, PRSS38, PRSS48, PRX, PTPRB, PTPRO, PWP1, RAD51C, RAET1G, RASD2, RHOB, RHPN2, RNASEL, RNF216, RRS1, RYR1, SCN7A, SCRN1,
SEC16B, SEC24B, SEMA6D, SHROOM4, SIPA1L2, SLC16A14, SLC19A2, SLC1A5, SLC22A2, SLC25A48, SLC46A2, SLC4A10, SLC5A3, SLC5A4, SLCO5A1, SLTM, SNX14, SORCS1, SPATA17, ST6GALNAC2, SYT10, TBC1D1, TEKT5, TENM4, TET3,
TGM2, THAP12, THAP7, TIMM44, TMBIM4, TMED6, TMEM126B, TNK2, TNNC2, TNR, TNRC18, TP53, TPP2, TRIM2, TRIM46, TRIM59, TRIP6, TRPC4AP, TTN, TTYH2, TUBA3C, TUBG2, TUT1, UBR3, ULBP3,
UMODL1, URB1, USH2A, VASH1, VPS28, WASF3, WDR26, WDR35, WDR88, ZCWPW1, ZCWPW2, ZFHX3, ZFHX4, ZFP1, ZFTRAF1, ZFYVE26, ZNF208, ZNF248, ZNF257, ZNF26, ZNF354C, ZNF485, ZNF566, ZNF721, ZNF804B,
ZNF831

Gene list: PANC-04-03
